Organism: Homo sapiens
Source: Harmonizome dataset CTD Gene-Chemical Interactions
Set type: chemical
Association: gene-chemical associations by manual literature curation
Measurement: association by literature curation

Genes (13):
- UGT1A7 (UDP glucuronosyltransferase family 1 member A7)
- UGT1A8 (UDP glucuronosyltransferase family 1 member A8)
- UGT1A10 (UDP glucuronosyltransferase family 1 member A10)
- NGFR (nerve growth factor receptor)
- UGT2B7 (UDP glucuronosyltransferase family 2 member B7)
- TNF (tumor necrosis factor)
- UGT1A3 (UDP glucuronosyltransferase family 1 member A3)
- ALB (albumin)
- ACSL1 (acyl-CoA synthetase long chain family member 1)
- ACSL6 (acyl-CoA synthetase long chain family member 6)
- PPARA (peroxisome proliferator activated receptor alpha)
- PPARG (peroxisome proliferator activated receptor gamma)
- HPGD (15-hydroxyprostaglandin dehydrogenase)

Gene set: Fenoprofen
Propanoic acid in which one of the hydrogens at position 2 is substituted by a 3-phenoxyphenyl group. A non-steroidal anti-inflammatory drug, the dihydrate form of the calcium salt is used for the management of mild to moderate pain and for the relief of pain and inflammation associated with disorders such as arthritis. It is pharmacologically similar to aspirin, but causes less gastrointestinal bleeding. (Chemical Entities of Biological Interest Ontology, CHEBI_5004)
Link: http://ctdbase.org/detail.go?type=chem&acc=D005279
